Gene list: primitive streak formation
Species: Homo sapiens
Database: Harmonizome dataset GO Biological Process Annotations 2015
Description: The developmental process pertaining to the initial formation of the primitive streak from unspecified parts. The primitive streak is a ridge of cells running along the midline of the embryo where the mesoderm ingresses. It defines the anterior-posterior axis. (Gene Ontology, GO_0090009)
Link: http://amigo.geneontology.org/amigo/term/GO:0090009
Set type: biological process

Genes (9):
- OTX2 (orthodenticle homeobox 2)
- FOXA2 (forkhead box A2)
- WNT5A (Wnt family member 5A)
- LHX1 (LIM homeobox 1)
- LRP6 (LDL receptor related protein 6)
- SRF (serum response factor)
- HHEX (hematopoietically expressed homeobox)
- TBXT (T-box transcription factor T)
- GDF3 (growth differentiation factor 3)
